# positive regulation of ubiquitin-dependent protein catabolic process

Organism: Aspergillus nidulans FGSC A4
Source: Gene Ontology annotations
Aspect: biological process
Evidence codes: IBA biological aspect of ancestor

Any process that activates or increases the frequency, rate or extent of ubiquitin-dependent protein catabolic process.

Genes annotated directly (1):
- ANIA_00819 (putative BAP31 domain protein): involved in, IBA

Further genes annotated to more specific terms (5):
- ANIA_07554 (oxidative DNA demethylase)
- ANIA_00814 (protein cdc20)
- ANIA_02965 (protein cdhA)
- hulA
- ANIA_01982 (WD40 repeat domain-containing protein)

Identifier: GO:2000060
Parent terms: is a positive regulation of protein catabolic process; is a regulation of ubiquitin-dependent protein catabolic process
Regulates: positively regulates ubiquitin-dependent protein catabolic process
Child terms with annotated genes: positive regulation of proteasomal ubiquitin-dependent protein catabolic process (5)
